Organism: Homo sapiens
Source: Harmonizome dataset Pathway Commons Protein-Protein Interactions
Set type: interacting protein
Association: protein-protein associations from low-throughput or high-throughput protein-protein interaction data
Measurement: association by data aggregation

Genes (6):
- GEMIN4 (gem nuclear organelle associated protein 4)
- HECW2 (HECT, C2 and WW domain containing E3 ubiquitin protein ligase 2)
- PRKAA1 (protein kinase AMP-activated catalytic subunit alpha 1)
- SKIL (SKI like proto-oncogene)
- STAT3 (signal transducer and activator of transcription 3)
- UBC (ubiquitin C)

Gene list: MORC4
MORC family CW-type zinc finger 4. In human, the four current members of the microrchidia (morc) gene family share an N-terminal ATPase-like ATP-binding region and a CW four-cysteine zinc-finger motif. The protein encoded by this gene also has a nuclear matrix binding domain and a two-stranded coiled-coil motif near its C-terminus. This gene is widely expressed at low levels in normal tissues and has elevated expression in placenta and testis. Alternative splicing results in multiple transcript variants encoding distinct proteins. [provided by RefSeq, Jan 2010] (NCBI Entrez Gene Database, 79710)
Link: http://www.ncbi.nlm.nih.gov/gene/79710
